Pteropus scapulatus: curated Gene Ontology annotations
Source: UniProt-GOA
Evidence codes: ISS sequence or structural similarity

mitochondrial inner membrane (cellular component, GO:0005743)
- MT-ND4L (NADH-ubiquinone oxidoreductase chain 4L): located in, ISS
- MT-CYB (Cytochrome b): located in, ISS
- MT-ND6 (NADH-ubiquinone oxidoreductase chain 6): located in, ISS

respiratory chain complex I (cellular component, GO:0045271)
- MT-ND4L: part of, ISS

NADH dehydrogenase (ubiquinone) activity (molecular function, GO:0008137)
- MT-ND4L: enables, ISS
- MT-ND6: enables, ISS

mitochondrial electron transport, NADH to ubiquinone (biological process, GO:0006120)
- MT-ND6: involved in, ISS

mitochondrial respiratory chain complex I assembly (biological process, GO:0032981)
- MT-ND6: involved in, ISS
